Organism: Homo sapiens
Source: Enrichr library Rummagene kinases
Set type: gene sets mined from supplementary tables of open-access papers
Resource: https://rummagene.com/

Genes (32):
- HNF1A (HNF1 homeobox A)
- FOXL2 (forkhead box L2)
- H3-5 (H3.5 histone)
- GABRA6 (gamma-aminobutyric acid type A receptor subunit alpha6)
- INPP4B (inositol polyphosphate-4-phosphatase type II B)
- IGF1R (insulin like growth factor 1 receptor)
- ID3 (inhibitor of DNA binding 3)
- IRF2 (interferon regulatory factor 2)
- HSD3B1 (hydroxy-delta-5-steroid dehydrogenase, 3 beta- and steroid delta-isomerase 1)
- IRF4 (interferon regulatory factor 4)
- FUBP1 (far upstream element binding protein 1)
- H3-3A (H3.3 histone A)
- GATA4 (GATA binding protein 4)
- JAK1 (Janus kinase 1)
- FLT1 (fms related receptor tyrosine kinase 1)
- HSD3B2 (hydroxy-delta-5-steroid dehydrogenase, 3 beta- and steroid delta-isomerase 2)
- GATA3 (GATA binding protein 3)
- KDM5C (lysine demethylase 5C)
- FH (fumarate hydratase)
- GATA6 (GATA binding protein 6)
- GRM3 (glutamate metabotropic receptor 3)
- KDM5A (lysine demethylase 5A)
- IKBKE (inhibitor of nuclear factor kappa B kinase subunit epsilon)
- JUN (Jun proto-oncogene, AP-1 transcription factor subunit)
- HGF (hepatocyte growth factor)
- HDAC1 (histone deacetylase 1)
- KDM6A (lysine demethylase 6A)
- IKZF1 (IKAROS family zinc finger 1)
- GNA13 (G protein subunit alpha 13)
- FLCN (folliculin)
- IRS2 (insulin receptor substrate 2)
- GSK3B (glycogen synthase kinase 3 beta)

Gene set: PMC7518588-pone.0237802.s001.docx-0-FGFR4 FGFR4
Study: PMC7518588
